Gene class: Cytolysis
Species: Homo sapiens
Database: Human Protein Atlas

Genes (16):
C5 C6 C7 C8A C8B C8G C9 GSDMB GZMA GZMB GZMH GZMM MICB NINJ1 NKG7 PRF1
